Set: hsa-miR-96
Species: Homo sapiens
Database: Harmonizome dataset TargetScan Predicted Conserved microRNA Targets
Description: microRNA 96. microRNAs (miRNAs) are short (20-24 nt) non-coding RNAs that are involved in post-transcriptional regulation of gene expression in multicellular organisms by affecting both the stability and translation of mRNAs. miRNAs are transcribed by RNA polymerase II as part of capped and polyadenylated primary transcripts (pri-miRNAs) that can be either protein-coding or non-coding. The primary transcript is cleaved by the Drosha ribonuclease III enzyme to produce an approximately 70-nt stem-loop precursor miRNA (pre-miRNA), which is further cleaved by the cytoplasmic Dicer ribonuclease to generate the mature miRNA and antisense miRNA star (miRNA*) products. The mature miRNA is incorporated into a RNA-induced silencing complex (RISC), which recognizes target mRNAs through imperfect base pairing with the miRNA and most commonly results in translational inhibition or destabilization of the target mRNA. The RefSeq represents the predicted microRNA stem-loop. [provided by RefSeq, Sep 2009] (NCBI Entrez Gene Database, 407053)
Link: http://www.targetscan.org/cgi-bin/targetscan/vert_70/targetscan.cgi?mirg=hsa-miR-96
Set type: microRNA
Association: target gene-microRNA associations predicted using conserved miRNA seed sequences
Measurement: association by computational motif search

Genes (1041):
CHST1, SH3KBP1, DENND2C, GPC3, NTN4, CHST10, LRRC7, PROK2, RIOX1, TUT4, HOOK3, KLHL8, ADGRA2, ZHX1, RAPGEF4, REV1, GLE1, SDC2, PTGER3, TMEM198, UNC13C, GAN, ANKRD27, ADK, ZCCHC3,
DEPTOR, DEPDC1, PRKCE, PRRT3, ITPR1, MYO5B, GCNT1, GJC1, RGS2, ODF2, NIPBL, FOXO1, AGO4, AK3, PLOD2, MYRIP, SLC38A4, ZFAND5, CYRIB, SPEN, CACNB4, KPNB1, DIXDC1, STK17A, ACTRT3,
NEXMIF, PSME4, SLC1A1, HTRA4, DLEU7, SPAST, CHIC1, ERG, DOCK1, CRISPLD1, C5orf22, AHR, KLHL7, NEK7, ZHX2, STMND1, SLC22A5, NSG1, CAMK2N1, DDAH1, MAP3K3, MTHFD2L, RNF139, RHPN2, GRIA1,
CASP2, C5orf63, GRHL2, DTL, FOXQ1, TBL1X, MTSS1, GPHN, TMEM170B, MAGI1, SLC25A1, YIPF4, EOMES, GNE, TMEM169, LRRC4, CREB3L2, TRIM56, JMJD6, RALB, SLC10A3, HBEGF, MAP2K3, ZFP36L1, FAM216A,
FN1, RAB23, SLC39A1, RALGPS1, CMTM7, CCNG1, CBLN3, FARP1, MORF4L1, ADGRB3, FOXK2, SLC61A1, LINC02874, CPEB1, NLGN2, ADCY6, FOXF2, BRWD1, OGDH, MTOR, SGMS2, SPIN1, GALNT2, DNAAF9, BRPF3,
CTDP1, TSGA10, SOX6, ARHGAP6, PTP4A1, RER1, MORF4L2, SLC35A1, LDB3, SEZ6L, SLC18A3, TRIM9, TAC1, MIEF2, KIAA0513, RUFY1, CELSR1, NEUROD4, MSN, SLC16A9, SLC16A7, LRCH2, ATXN1, WDR82, SLC6A9,
PLPPR2, PLCB4, GRID1, ABAT, DLGAP2, LRRC3, SHOX2, ABCD1, GRM7, GAP43, MYO16, ERLIN1, SLC25A42, CD164, CD1D, PLPPR4, SIN3B, ANKIB1, RNF183, COL13A1, HSPA2, MMAB, RAB27A, B4GALNT1, PLPBP,
AVIL, EIF4EBP2, MCMBP, ABCA2, RPS6KA6, LAMC1, ZDHHC17, NIPA1, SLC12A5, SH3BP5, ASPNAT, ZIC2, PHIP, MRAS, JMJD1C, RASSF8, CPSF7, CNN3, TCF7L2, PLAGL1, ALK, SOX5, E2F5, FBXW11, ST6GALNAC3,
PRKAR1A, EVI5L, PDE8B, ATG16L1, CELF2, SLF2, SEPTIN11, VSIG10, ITPR2, CDC42BPG, GPM6A, MAGI3, ZNF449, EPHA3, KRAS, EBF3, LMTK3, SLC25A25, FAM81A, ARID5B, BCR, TACC1, DLAT, TBX15, LIPG,
ZIC3, OXSR1, PDK1, HBP1, HDAC7, TSKU, ARHGAP24, TMX1, CACNA2D2, TRIB3, MAP2K1, CDK18, STC2, VAMP3, TMEM248, SLC16A13, UCK2, BICD2, NHLRC3, JAZF1, ATP2B4, MTMR12, PCDH11Y, RAB34, USP45,
TRABD2B, TMBIM6, UBE2G1, DDHD1, ECE2, AP4E1, FRMPD4, PGGT1B, TPM1, PPP4R3A, IRF6, CEP170B, SYT9, EPB41L3, TRIM7, ZEB1, CSRNP1, MAB21L2, GPATCH2L, LRIG1, STK35, NPTX2, IRS1, MBLAC2, FYN,
VAT1L, TMEM163, CHMP4A, EZR, GRK3, NAV3, GPRC5B, ABCA1, GNG12, COA4, GPR22, SLC26A9, PPP3R1, DDIT3, ERO1A, OGT, NUS1, BRWD3, BSDC1, ERC2, OTUD6B, CABLES1, RUNDC3B, VANGL2, ZNF280B,
POU2F3, OR51E2, NHLH2, TMEM178B, SEC14L2, SMAD7, AJAP1, LDLRAD4, PURA, NOVA1, DOK4, STMN2, TBX1, WHR1, EPB41L4B, EDNRA, FBXO32, PMEPA1, PIK3C2A, CTNND1, ZFC3H1, VLDLR, KTN1, GNAI3, SOCS7,
KIF5B, CNNM3, ADRA2C, FAT3, ANKRD52, LGI1, TRIM46, BRINP2, PRTG, SIK1, MAL2, SCYL3, GPM6B, TAF15, GGA2, BCL2L12, USF3, CBX6, GNA13, CBFA2T3, USP13, KAT7, DSG2, YES1, SLC33A1,
ZNF322, SSC4D, PAK1, RAB35, PHACTR4, CTSB, INPP5A, PAIP1, SNX16, ATPAF1, ZBTB41, RNF152, PCMT1, IGSF11, GRM5, MRM2, C8orf44-SGK3, BCAT2, SGK3, MBNL1, VAT1, CENPP, STARD7, DPY19L3, SLC35A2,
CCDC88C, MVB12B, PHF20L1, FOXN3, RAB6B, CTDSPL, MAP4K4, KDM5A, SLC44A5, CEP97, INA, DHCR24, FAM171A1, CLOCK, ST7, ATP7A, MINDY3, USP6NL, RBM20, ARPP19, SCML4, MFHAS1, DGCR2, FOXO4, FAF2,
PPP1R12C, STN1, IQSEC1, MPP1, HAS2, EDEM1, BHLHE22, CPNE3, SPSB1, TLCD3A, PPM1F, KHDC4, CEP85L, HES1, ETF1, NPTX1, TNFAIP8, B3GALT2, MED14, FREM1, NANOS1, PLCG1, MBNL2, NRN1, RHOBTB1,
THBS2, ZFHX4, SCN9A, RICTOR, AP2B1, NOX4, FRS2, DAZAP2, ARSJ, CCDC88A, RYR3, MAK, CREBRF, USP5, BMPR1B, SBDS, LCP1, TSHZ2, RITA1, NCALD, SLC12A2, XKR4, CAMKK2, PCNX1, TM9SF4,
BLTP3A, SLC35E4, TBC1D4, CNOT6L, PHYHIPL, INIP, RFTN1, RET, BORCS7, ARHGEF7, TMEM145, GRB2, SLC9A2, COG3, CADM1, RABIF, PRIMA1, RAVER2, TP53INP1, PID1, MAPRE1, WIPI2, TAF4B, DEXI, AFF4,
TMEM50B, RARG, ARHGAP29, TTBK2, NPAS3, CCNY, TNS3, SLC46A1, COBL, CDC42BPB, FCMR, CEP83, SEC62, GPC1, YWHAG, DOCK9, PSKH1, SYNE2, FYCO1, PAIP2, FST, PLEKHM1, RNF169, NDST1, OVOL1,
CC2D2B, MAP3K20, CHMP2B, PDGFRA, EIF3J, GPRASP2, MED1, INTS6, EVI5, SLC35G1, ELL, ELAVL1, ARMCX5-GPRASP2, SLC1A2, SLC2A8, MAGEL2, BPNT2, TLL1, FAM8A1, ZNF704, DUSP22, SLC7A8, OSBPL10, GNAQ, SINHCAF,
SEMA5A, OSBPL2, CAPNS1, ARHGEF3, GPR6, SLC25A16, CDK5R2, SPRY3, ADGRL2, RNF208, FOXP2, APBA2, TMEM150C, CELSR2, SLC26A4, SEPTIN9, MICAL3, PGRMC2, SHC4, MLX, BCL2, FXR1, KLHL2, RAB40B, FEM1C,
SPTSSB, VCL, SELENOI, MFAP3, EFNA5, NYAP2, ANXA11, MYB, LMTK1, RCAN3, CSRNP3, KLF3, AP1S3, STX5, FABP2, SLC30A7, GDNF, MARCHF3, CELF1, ZCCHC14, SAR1B, IGDCC3, PTPN9, LOXL4, CTDSP1,
RDH10, CTTN, RETREG1, GCC1, PCDH8, TSC22D3, CORO1C, PPIL1, TAOK1, DMXL1, ARHGAP17, BCL11A, ELAPOR2, TTBK1, PAQR8, CLPTM1L, KCNK10, DENR, FLT1, DOCK4, SAP30L, RELL1, SORT1, ZDHHC18, PRRG3,
NR1D2, SCN1A, RIMS4, RECK, ARFGEF3, SP3, PCGF5, PPP3CA, NSD2, KIAA1217, ELAPOR1, LIMS1, FOXO3, PPP1R12A, MTURN, PPP1R9B, CELF6, PTPRN2, CCND3, MTF1, PC, CRKL, PLET1, ESYT1, ME2,
PEDS1, EIF2S1, PBX2, RWDD4, LNX2, SCN2A, RAD23B, FAM13A, SPATS2L, TENM4, EFNB2, CREB1, SMCR8, VGLL3, NACC1, UBE2L3, KPNA3, KCNJ14, LHX1, FAM110B, ATG9A, CALCR, MTCH2, JPT2, TAPT1,
EGR3, FBXO41, ASH1L, PIK3R1, KCNH5, TCF19, FAM43A, ST3GAL2, RAC1, EPAS1, CACNA1G, TRIM39, TP73, CCDC92, ADGRL1, RAPGEF5, EEA1, SLITRK4, SNX17, PPP2R3A, CROT, AIFM3, ATP8A1, ZDHHC5, NUP50,
FGD4, CD96, TMEM115, LRP6, FOXRED2, CHMP1A, SCN3A, ADAMTS18, FGF9, FLOT1, LARP1, MITF, TOX, C1GALT1, UBE2D4, TCF4, TMED10, SETD7, SLC44A2, TBC1D22B, KCNJ2, GJA3, NDRG1, PTPRE, ARID4A,
VSIR, PPP1R13L, CCNJ, PFN1, RAB2A, RNF41, TCF7L1, TRIM37, FMR1, BCL2L13, PYGO2, SLC35C1, ZC3H6, ACADSB, SLAIN2, FAM222B, MGST2, GRM1, SIRAL2, EFNA1, CACNA1B, PPP1R11, SHC1, LSM14A, ARF4,
TOX3, CREG2, NSG2, STAG1, CPSF6, MACIR, REPS2, QKI, TMEM245, RHOQ, RDX, SH3PXD2B, AHCYL1, CPEB4, MYO19, ZNRF1, RAB8B, F13A1, NUDT21, MYO1D, MTDH, SRSF6, TSPAN9, RIMKLA, MECOM,
SNAP23, ELMO2, KLF13, L1CAM, RAB3GAP2, SOS1, PHAF1, RCC2, MYO1C, NAMPT, RASA1, CEBPA, SLC39A10, ATXN3, FMNL3, ABI2, USP15, TTC14, ARL4C, CEP41, GJA5, COXFA4L2, ARHGDIA, CCNG2, IGF1R,
FRMD4A, CNNM2, CAPN5, ACVR1, BICRAL, ATOH8, CDKN1C, FAM78A, PHLDB1, TNPO1, MOSPD2, ZNF71, BTBD3, BASP1, AMOTL2, TTYH3, TBC1D22A, KCNN3, ASTN1, KIF19, TFRC, PGAP1, MRTFB, HSPA13, TNRC6A,
GXYLT1, XIAP, RPRD1B, MAP3K2, TIAM1, NUAK1, SLCO3A1, S1PR2, HSBP1, ARCN1, PFKFB3, S100PBP, TSPAN4, PLEKHA8, ZNF831, SLC24A4, FAM53C, MLLT1, UBFD1, REEP1, PCMTD1, SC5D, CERS2, IPO9, KIF26A,
UBR1, CTDSP2, RPH3A, PKN2, SH3BGRL3, METTL8, CDV3, RABGAP1, BACH2, CACNA1C, LRP10, CDC37, LHX3, NAA50, NECTIN1, MAPK1IP1L, ATAT1, FAM117B, NUMB, PRR3, GCNT4, SPIRE1, APPL1, MFAP3L, HCN4,
IGSF3, ST6GAL1, LCOR, ELMO1, CFL1, ISL1, TP53INP2, SCNN1G, N4BP1, ATP9A, ELAVL2, SLC12A6, TOX2, CDC42BPA, PHF13, TAB3, RSU1, MOB1B, CBX5, EGLN1, CACNB1, EIF5, MIER2, CUL5, GIPC1,
ZYG11B, SNX30, KCTD7, EML6, PDE7B, SLC6A6, KDELR1, C2orf69, ST3GAL3, XRRA1, ACVR2B, PHF21B, COL5A1, PRC1, NR4A3, NAGPA, MAF, AEBP2, POLR3G, HTR2C, KCTD2, DCLRE1B, ZNF697, GTPBP1, TPD52,
RLIM, ACER2, CHMP1B, ADCY2, LMOD1, EBF1, SEZ6L2, ELL2, PRDM16, SLC43A2, BNC2, ZC3H12C, LHX6, KCTD16, CBX2, CLIC5, FBXO33, ARHGEF12, DENND5B, RAB11FIP5, CAMTA1, LMTK2, MCTP2, RAP1GAP2, AGO1,
ZNF532, MEF2D, PAX6, AREL1, SIK2, SH3BP4, CADM2, DCX, SERINC5, ALG9, ARRDC3, SLC39A9, ESRRG, ZER1, FYTTD1, CACNB2, GPR85, ZNF609, AP3M1, CLCN5, GID4, ADAT2, NF1, FZD3, TFDP2,
SLC39A13, ACVR1B, PITPNM3, CCND1, ATG7, CLASP2, DYRK2, SSH1, TTPAL, DENND6A, STAM2, ERBB4, ADAM19, CERS6, SP7, CYLD, CUL4A, PRRG1, WIPF1, CCND2, KLHL18, MCTS1, ONECUT2, NAP1L1, PAPPA,
FUT9, TMEM86A, VPS26B, ZNF24, NLGN4Y, ZHX3, MED12L, LUZP1, LDLRAP1, EDEM3, RIMOC1, MYADM, CABP1, IGF2BP1, SLC7A6, UNKL, SSH2, ZBTB43, STK17B, RTL6, JADE2, SLC7A14, TSPAN14, NLGN4X, KIAA1210,
UBE2K, C1orf198, PCLO, PAQR5, LPP, PTGR3, ANTXR2, SLC31A1, PREPL, ZNF398, TNS1, SEMA6A, TRIM66, HIF1AN, CXADR, SLC22A23, KLHDC10, ILRUN, TRAM2, RERE, DNAL1, KDM7A, HYCC2, SFXN5, ZBTB40,
MTMR3, POU2F1, TEAD1, SHISA9, WASF2, RALGPS2, PODXL, RIMS3, CSNK1D, NT5DC3, RAP2B, GFRA1, NUFIP2, FAM167A, SAMD12, PDE4D
